GO term: sarcomerogenesis
Species: Danio rerio
Database: Gene Ontology annotations
Description: The process in which sarcomeres are added in series within a fiber.
Identifier: GO:0048769
Synonyms: myofibril production
Parent terms: is a actomyosin structure organization; part of myofibril assembly
Aspect: biological process
Evidence codes: IBA biological aspect of ancestor; IGI genetic interaction; IMP mutant phenotype

Genes annotated directly (6):
- cbfb (core-binding factor subunit beta): acts upstream of or within, IMP PMID:20605922
- fut8a (fucosyltransferase 8a (alpha (1,6) fucosyltransferase)): acts upstream of or within, IMP PMID:36611938
- mylk3 (myosin light chain kinase 3): acts upstream of or within, IMP PMID:17885681 | involved in, IMP PMID:17885681
- myo18b (myosin XVIIIB): acts upstream of or within, IMP PMID:28104788
- tcap (titin-cap (telethonin)): involved in, IBA
- ttn.1 (titin, tandem duplicate 1): acts upstream of or within, IGI with ttn.2 PMID:27836965; IMP PMID:27836965
